Organism: Homo sapiens
Source: GeneSigDB
Tissue: Lymphoma
Study organism: Human
Platform: affy_U133A
Source paper: PMID 17638852, Table21

Genes (56):
- LAT (linker for activation of T cells)
- ITGB7 (integrin subunit beta 7)
- IL21R (interleukin 21 receptor)
- PTPN7 (protein tyrosine phosphatase non-receptor type 7)
- SH2D1A (SH2 domain containing 1A)
- FUT7 (fucosyltransferase 7)
- IL2RG (interleukin 2 receptor subunit gamma)
- LPXN (leupaxin)
- CXCL13 (C-X-C motif chemokine ligand 13)
- FYB1 (FYN binding protein 1)
- RAC2 (Rac family small GTPase 2)
- TNFAIP8 (TNF alpha induced protein 8)
- KPLCE (KPRP N-terminal and LCE C-terminal like protein)
- MAP4K1 (mitogen-activated protein kinase kinase kinase kinase 1)
- TNF (tumor necrosis factor)
- PTPRC (protein tyrosine phosphatase receptor type C)
- CCR7 (C-C motif chemokine receptor 7)
- EVI2B (ecotropic viral integration site 2B)
- IL27RA (interleukin 27 receptor subunit alpha)
- PRF1 (perforin 1)
- LEF1 (lymphoid enhancer binding factor 1)
- TNFRSF17 (TNF receptor superfamily member 17)
- ITGAL (integrin subunit alpha L)
- GNLY (granulysin)
- WIF1 (Wnt inhibitory factor 1)
- POU2AF1 (POU class 2 homeobox associating factor 1)
- IGHM (immunoglobulin heavy constant mu)
- ZAP70 (zeta chain of T cell receptor associated protein kinase 70)
- CD69 (CD69 molecule)
- BIRC3 (baculoviral IAP repeat containing 3)
- TNIK (TRAF2 and NCK interacting kinase)
- ITK (IL2 inducible T cell kinase)
- CCR4 (C-C motif chemokine receptor 4)
- PSORS1C2 (psoriasis susceptibility 1 candidate 2)
- IL26 (interleukin 26)
- IGLC1 (immunoglobulin lambda constant 1)
- CD3E (CD3 epsilon subunit of T-cell receptor complex)
- IFNG (interferon gamma)
- SELL (selectin L)
- TNFSF14 (TNF superfamily member 14)
- ST8SIA4 (ST8 alpha-N-acetyl-neuraminide alpha-2,8-sialyltransferase 4)
- CCR5 (C-C motif chemokine receptor 5)
- MYB (MYB proto-oncogene, transcription factor)
- CCL4 (C-C motif chemokine ligand 4)
- CXCR4 (C-X-C motif chemokine receptor 4)
- TNFSF4 (TNF superfamily member 4)
- CD3D (CD3 delta subunit of T-cell receptor complex)
- LCK (LCK proto-oncogene, Src family tyrosine kinase)
- CD3G (CD3 gamma subunit of T-cell receptor complex)
- IL37 (interleukin 37)
- LILRB4 (leukocyte immunoglobulin like receptor B4)
- ST8SIA1 (ST8 alpha-N-acetyl-neuraminide alpha-2,8-sialyltransferase 1)
- IL2RB (interleukin 2 receptor subunit beta)
- CCR8 (C-C motif chemokine receptor 8)
- IL2RA (interleukin 2 receptor subunit alpha)
- LTB (lymphotoxin beta)

Signature: Lymphoma_Shin07_62genes
Table 2 Cluster 1 selected up-regulated genes
